Organism: Homo sapiens
Source: Harmonizome dataset DISEASES Text-mining Gene-Disease Association Evidence Scores 2025
Set type: disease
Association: gene-disease associations from automated text-mining of biomedical literature
Measurement: association by text-mining

Genes (331):
APTX, TARDBP, MAPT, GRN, C9orf72, SETX, PSEN1, FOXP2, APP, PSEN2, MECP2, CHMP2B, PRNP, SNCA, APOE, FUS, SLC6A3, VCP, PNKP, BCHE, TDP1, CNTNAP2, ACHE, NEFL, AHI1,
NPHP1, CDKL5, MOBP, XRCC1, CPLANE1, LRRK2, BDNF, TMEM67, CC2D2A, MAOB, RD3, YWHAQ, PNMA2, CACNA1A, LGI1, TREM2, TXNDC9, BACE1, BIN1, SFTPC, FOXG1, ATM, NHLRC1, DPP6, EPM2A,
CHD1, TMEM106B, ATP13A2, RPGRIP1L, LAMA1, UBQLN2, SORL1, DCTN1, POLG, CEP290, CP, DPP10, AMPH, FMR1, KITLG, PRKN, TCTN1, ZIC4, ATXN2, AFP, PHF1, HTT, CHCHD10, STX6, TMEM216,
IGLON5, DPYSL5, KCND3, GFAP, RBM8A, KIAA0586, FAM149B1, ABCB10, CSF1R, ATXN7, ALB, CHD3, SLC20A2, PLA2G6, PINK1, SOD1, KIAA0319, NOTCH3, MBP, DNAAF4, ABCA7, THAP1, TBK1, GRIN2A, IL6,
OFD1, NPC2, MAOA, GATAD2B, CRP, PARK7, PANK2, TMEM237, CHAT, TCTN2, PPP2R2B, TOR1A, TCTN3, H1-2, ENO2, CIZ1, MOG, LIG3, SQSTM1, GRIN2B, ATP1A3, FXN, COQ8A, FOXP1, S100B,
CKM, SUFU, CD19, CTSF, SRPX2, ACE, TBP, DCDC2, ERC1, KCNC3, CKB, OPTN, CKMT2, KIF7, CKMT1B, IL1B, CEP120, NPC1, CHD4, CELF5, OSTF1, MKS1, NRXN1, CA4, NPHP4,
CHD8, FBXO7, XRCC4, LRRC4C, IGHMBP2, CEBPD, SOX1, ATP2C2, B9D2, TNF, CNTNAP5, FAM221A, VPS35, DLG4, PLAT, P4HB, TH, ATP1A2, BRAT1, NRGN, LRTM2, OR6P1, NFXL1, GNAL, GAD2,
MRS2, CDK5, FIG4, OR8J3, TRIM8, COQ2, OR5T2, SPG11, SLF1, SYNJ1, DSCAML1, MROH8, NRXN2, STXBP1, RCVRN, APEX1, RTN4, AARS2, CD4, ARL13B, CNTNAP1, TMEM138, SIGMAR1, ARMC9, NGF,
ELP4, SHANK3, PIF1, ADCY5, TOP1, FEN1, INS, OR52B2, DBH, INA, GSK3B, ITK, FA2H, SMAD9, PVALB, ATP7B, SNCB, SCN1A, CYREN, NBN, CALB1, ANO3, DNAJC6, PLEKHB2, NEU2,
RGMB, AK5, TMEM215, DRD2, KIF1C-AS1, SETBP1, COMT, GABRB3, CDR2, AUTS2, DNAH8, GALC, ZNF182, OR8I2, TOR2A, PICALM, RTF1, SPG7, ZNF212, FAM222A, ZHX2, IFT74, LIG4, CLU, DNER,
RAD50, C19orf12, CNTN4, PRKRA, CREB1, NGLY1, SLC18A2, UBE3A, OGG1, CLN6, GRID2, AGL, THOC2, ROBO1, PPP1R3C, SYP, PIK3C2A, KLK4, KCNQ2, PKNOX2, NEFH, ATN1, IL10, INTS9, NOP56,
ITM2B, CLN8, XPA, KIF13B, NHEJ1, CD68, TAF1, HNRNPH2, CBS, SPAST, ATXN3, ITPR1, NKRF, AIF1, WASHC4, BCL11A, CACNA1C, BCL11B, ATXN1, CD8A, TYROBP, F3, ATXN10, CCL2, CCNF,
CELF4, KATNAL2, GALT, IQCB1, DOCK6, CPZ, SACS, DCP1B, ATP13A4, SGCE, KCNA3, CMIP, SHANK2, NTNG1, IL1A, GBE1, IGF1, C2CD3, KCNMA1, MLX, SCN2A, DOCK4, SMARCA1, KCNC1, NEIL1,
NCSTN, IQSEC2, IFNG, TSPO, DPY19L1, TMEM231

Gene list: Apraxia
An agnosia that is a loss of the ability to map out physical actions in order to repeat them in functional activities. (Human Disease Ontology, DOID_0060135)
